Cluster Headache
Homo sapiens, Enrichr library DisGeNET

Set type: genes associated with a disease
Resource: https://www.disgenet.org

Genes (21):
- ADH4 (alcohol dehydrogenase 4 (class II), pi polypeptide)
- CACNA1A (calcium voltage-gated channel subunit alpha1 A)
- CLOCK (clock circadian regulator)
- GNB3 (G protein subunit beta 3)
- HCRT (hypocretin neuropeptide precursor)
- HCRTR2 (hypocretin receptor 2)
- HFE (homeostatic iron regulator)
- HTR1B (5-hydroxytryptamine receptor 1B)
- ICAM1 (intercellular adhesion molecule 1)
- IL2 (interleukin 2)
- MME (membrane metalloendopeptidase)
- MTHFR (methylenetetrahydrofolate reductase)
- NOS1 (nitric oxide synthase 1)
- NOS2 (nitric oxide synthase 2)
- NOS3 (nitric oxide synthase 3)
- NRXN3 (neurexin 3)
- PER3 (period circadian regulator 3)
- SELE (selectin E)
- SERPINA1 (serpin family A member 1)
- SLC6A4 (solute carrier family 6 member 4)
- VCAM1 (vascular cell adhesion molecule 1)
